Organism: Homo sapiens
Source: KEA3, The Kinase Library library
Content: substrates predicted from peptide-array kinase motifs

Predicted substrates (894):
AATF ABCB1 ABHD15 ABL1 ABL2 ABR ABRAXAS1 ACAP1 ADD1 ADD2 ADD3 ADGRG7 ADRA1A ADRA1D ADRB1 ADRB2 AEBP2 AFAP1L1 AGAP2 AGAP3 AGO2 AHNAK2 AKAP13 AKAP5 AKAP9
ALDH5A1 ALKBH5 ANK2 ANK3 ANKRD33B ANKRD34A APBB1 APBB2 APOBEC3B ARAP3 ARHGAP19 ARHGAP21 ARHGAP22 ARHGAP23 ARHGAP32 ARHGAP35 ARHGAP39 ARHGAP45 ARHGAP6 ARHGAP9 ARHGDIA ARHGEF11 ARHGEF17 ARHGEF18 ARHGEF26
ARHGEF28 ARHGEF5 ARHGEF7 ARID4A ARID5B ARRB1 ARX ASH1L ASPHD1 ATF1 ATOSB ATP10B ATP1A1 ATP1B4 ATP2B1 ATR ATRX AURKB AURKC BAHCC1 BAIAP2L2 BCL2L11 BEST1 BICD1 BICDL2
BIRC6 BLTP1 BLTP2 BLVRA BMPER BNC1 BNIP3 BOK BOP1 BORCS6 BRCA1 BRD2 BRPF1 BTK CABLES1 CABLES2 CACNA1B CACNA1C CACNG2 CAD CAMK2A CAMKK1 CAMKK2 CAMSAP2 CARD9
CARHSP1 CASKIN1 CASKIN2 CASP6 CASP9 CASR CASTOR1 CBARP CCDC120 CCDC8 CCDC80 CCDC88B CCND1 CCNY CCSER2 CD74 CDC25A CDC25B CDC27 CDC42BPA CDCA2 CDCA7L CDCA8 CDK13 CDK16
CDK17 CDK18 CDK9 CDKN1B CDR2L CENPL CEP128 CEP170 CEP170B CERT1 CFTR CGNL1 CHERP CHKB CHN2 CHRND CLASP1 CLCN2 CLK2 CLK3 CNNM4 COBLL1 CORO1B CRACDL CREB1
CREBBP CRYBG1 CTBP1 CTDSPL2 CUL4A CXCR4 CYTH2 DAPK3 DAPP1 DCAF11 DCBLD1 DCLRE1C DDA1 DDX17 DDX20 DDX39A DDX3X DENND1C DENND3 DENND5B DENND6A DEPDC5 DEPTOR DES DGAT1
DGKZ DHX15 DISP2 DLC1 DLG5 DLGAP1 DLGAP4 DMXL1 DMXL2 DNAJC1 DNAJC11 DNAJC8 DNM1L DOCK5 DOCK6 DOCK7 DOCK8 DPH7 DPYSL2 DR1 DRD2 DSN1 DSP DST DUOX1
DUSP11 DUSP7 DUSP9 DVL3 DYNC1LI1 E2F1 E2F7 ECT2 EDC3 EDNRA EGFR EI24 EIF3E ELAPOR1 ELFN1 EMSY ENDOG EP300 EP400 EPB41L4B EPS8L1 ERBB2 ERN1 ESPL1 ETHE1
ETV1 ETV5 EVI5 EXOC2 EXOC3L4 EXPH5 FAM219A FAM47A FAM53B FANCM FARP2 FERMT3 FGF1 FGG FHOD1 FHOD3 FNIP1 FOXG1 FOXP1 FOXP3 FOXP4 FRMD4B FRMD8 FRMPD3 FRYL
FXYD1 FYCO1 GABRB1 GABRB3 GANAB GAS7 GATA1 GATA2 GATA3 GATA4 GATA6 GCLM GEM GEMIN2 GFAP GIT1 GIT2 GLCCI1 GLI1 GLI2 GLUL GOLGA3 GP1BA GPATCH2 GPATCH8
GPR15 GPRIN1 GRIA1 GRID2IP GRIN1 GRIPAP1 GRK7 GRM7 GRN GSK3A GSK3B GTF2I GTSE1 H1-0 H2BC3 HASPIN HBP1 HCFC2 HEATR3 HECTD1 HECTD4 HECW1 HERC1 HEXIM1 HID1
HIVEP2 HIVEP3 HLA-A HMBOX1 HOOK1 HPS5 HTT IER2 IFI16 IGFBP1 IL1A IL2RA IL9R ILDR1 ILF3 INCENP INTS1 INTS3 IQGAP3 IRAG2 IRF2BP2 IRF2BPL IRS1 IRS2 ISCU
ITGB3BP ITPR3 JADE2 JADE3 JDP2 JMJD6 JPH1 JUP KANK1 KAT7 KCNA1 KCNAB1 KCNAB2 KCNH2 KCNJ16 KCNJ8 KCNK3 KCNK5 KCNK9 KCNMB4 KCNN2 KCTD10 KCTD3 KDM1A KEAP1
KIF13B KIF19 KIF23 KIF27 KIF2A KIF2C KIF4A KLC2 KLC3 KLF10 KMT2A KMT2B KNL1 KPNA3 KRT18 KRTCAP3 LAD1 LARP4B LATS1 LATS2 LBR LDB1 LDLRAP1 LEMD2 LIMA1
LIMD2 LIMK1 LIMK2 LLGL1 LLGL2 LMBRD2 LMNB1 LPAR1 LPCAT2 LRCH4 LRRFIP2 LTF LYL1 LYST MACF1 MADD MAK16 MAP3K11 MAP3K12 MAP3K2 MAP4K1 MAP4K2 MAP4K3 MAP4K4 MAPKAP1
MARCKS MARCKSL1 MARK2 MB21D2 MCRIP1 MCTP2 MCU MEFV MELK MELTF MEPCE MEX3C MGA MICALL1 MIDEAS MIIP MINK1 MITF MKI67 MLPH MLXIPL MMACHC MMP14 MORC3 MPP1
MRE11 MS4A1 MST1R MSX2 MTCL1 MTCL2 MTMR10 MTMR14 MTSS1 MTSS2 MTUS1 MYBPC3 MYCT1 MYD88 MYG1 MYO10 MYO18A MYO1E MYO1F MYO9B MYOD1 MYOF NADK NAV1 NCAPD2
NCAPH NCF1 NCK1 NCK2 NCOR1 NCOR2 NECTIN4 NEDD4 NEDD4L NEK7 NEO1 NET1 NEXN NF1 NFATC1 NFATC2IP NFATC4 NFKB1 NGFR NHERF1 NHS NHSL3 NIBAN1 NIN NIT2
NKX3-1 NLGN4X NLRP3 NOC3L NOLC1 NOP2 NOP56 NOS3 NOTCH2 NOX5 NR4A1 NR4A2 NR4A3 NSD1 NSD2 NSMCE4A NUFIP2 NUMB NUMBL NUP133 OGT ORAI1 ORC1 OSBPL10 OSBPL3
OSBPL5 OXR1 P2RY2 P3H3 P4HA1 PABIR1 PABIR2 PACS2 PACSIN2 PAK4 PALM2AKAP2 PANK2 PARD3 PARN PARP10 PARP8 PATJ PBRM1 PCF11 PDCD4 PDE11A PDE3A PDE3B PDE4A PDE4B
PDE4C PDE4D PDE7A PDE7B PDLIM2 PDPK1 PEBP1 PELI1 PFAS PFKFB2 PFKM PFKP PHACTR2 PHACTR4 PHF14 PHF2 PHF3 PHIP PI4KA PIGB PIK3AP1 PIK3R5 PIKFYVE PIMREG PIN1
PIP5K1C PITPNB PITPNM2 PITPNM3 PKD2 PKP1 PKP3 PKP4 PLCE1 PLCG2 PLCL2 PLD1 PLEC PLEK PLEK2 PLEKHA3 PLEKHA5 PLEKHA6 PLEKHG2 PLEKHG3 PLEKHN1 PLIN1 PLK1 PLPP6 PLS3
PLXNB1 PML PNISR POLR3D PPARGC1A PPHLN1 PPM1H PPM1J PPP1R10 PPP1R12A PPP1R12C PPP1R13L PPP1R16A PPP1R16B PPP1R3D PPP1R3E PPP1R3G PPP1R8 PPP2R5D PPP4R4 PPP6R3 PRDM2 PRDX5 PREX1 PRICKLE3
PRKAG2 PRKCQ PRKD1 PRKD2 PRKD3 PRKDC PRM2 PRP4K PRPSAP2 PRR12 PRRC2A PRRC2B PSRC1 PTK2 PTK2B PTPDC1 PTPN12 PTPN14 PTPN22 PTPRA PTS PTTG1 PYGO2 QARS1 RAB11FIP5
RAB18 RAB25 RALA RALBP1 RALGAPA2 RALY RAP1GAP2 RAPGEF2 RAPGEF6 RAPH1 RARA RARG RASA2 RASAL2 RASAL3 RASGRF1 RASGRF2 RASGRP1 RASGRP2 RASGRP3 RASSF1 RBBP6 RBM15 RBM28 RBSN
RCSD1 REEP3 REEP4 REM1 REM2 REV1 REV3L RGCC RGS18 RHBDF1 RHPN2 RICTOR RIF1 RIMS1 RIMS2 RIMS3 RIN2 RIPOR2 RIPOR3 RND3 RNF157 RNF217 ROBO1 ROBO3 RPGR
RPH3A RPL15 RPL27A RPL28 RPL34 RPL5 RPRD2 RPS6 RPS6KA1 RPS6KA2 RPS6KA3 RPS6KA4 RPS6KA5 RPTOR RRAD RRP1B RSBN1 RUBCN RUNDC3A RUNX2 RUNX3 S1PR1 S1PR4 SACK1B SACK1D
SACK1E SACK1H SAMSN1 SASH1 SASH3 SAV1 SBNO1 SCAF1 SCN8A SEC23A SELENON SEMA6A SEMA6B SETD1A SETD2 SF1 SGO1 SGTB SH3BP2 SH3GL1 SH3PXD2A SH3RF1 SH3RF3 SHANK3 SHB
SHC1 SIPA1 SIPA1L1 SLA SLA2 SLC14A2 SLC18B1 SLC1A3 SLC20A1 SLC20A2 SLC4A2 SLC4A4 SLC66A2 SLC6A15 SLC8B1 SLC9A3 SLK SLX9 SMTN SMTNL2 SNX17 SON SORBS1 SOWAHB SOX9
SP100 SPAG9 SPATS2L SPEG SPIRE1 SPN SPNS1 SQSTM1 SRF SRGAP2 SRRM1 SRRM2 SRSF1 SRSF10 SRSF12 SRSF2 SRSF3 SRSF4 SRSF7 SSH1 SSH3 SSTR5 STAR STARD13 STARD8
STK10 STK11 STK11IP STK39 STRN4 STX12 STX1A SUCO SUGP2 SUN1 SUPT16H SVIL SYMPK SYNE2 SYNE4 SYNM SYNPO SYT6 SYTL1 SYTL2 TACC2 TACC3 TACSTD2 TBC1D10B TBC1D4
TCAP TCF20 TERF2IP TFAP2A TFE3 TFEB TGFB1I1 THOC5 THRAP3 THSD1 TICRR TIMELESS TKFC TMEM131 TMEM200A TNFRSF11A TNFRSF1A TNIK TNNI3 TNS3 TOR4A TP53 TP53RK TPR TRA2A
TRA2B TRAF2 TRAK1 TRAPPC14 TREML1 TRIM17 TRIM2 TRIM3 TROAP TRPC1 TRPM2 TRPM8 TRPS1 TRPV1 TRPV6 TTC39B TTN TUSC2 TWIST1 TXNIP UBE2J1 UBE2O UBR5 UCKL1 UHRF1
ULK2 UNC45A URI1 USP13 USP35 USP43 USP9X USP9Y UTP20 VCP VDR VHL VIPAS39 VIPR2 VPS13D WDR62 WDR81 WIPF2 WNK1 WNK2 WNK4 YBX3 YWHAB YWHAG YWHAZ
ZBTB21 ZBTB44 ZC3H11A ZC3H11B ZC3HAV1 ZCCHC17 ZDHHC5 ZFC3H1 ZFP36L1 ZFP90 ZFP91 ZFYVE26 ZMYM4 ZNF185 ZNF385B ZNF395 ZNF407 ZNF462 ZZEF1

Kinase: PKN1 (protein kinase N1)
